Mpp10 complex
Homo sapiens, Gene Ontology annotations

A protein complex that forms a subcomplex of the 90S preribosome. In S. cerevisiae, it is composed of Mpp10p, Imp3p and Imp4p.

Identifier: GO:0034457
Parent terms: is a nuclear protein-containing complex; part of nucleolus; part of 90S preribosome
Aspect: cellular component
Evidence codes: IBA biological aspect of ancestor; IDA direct assay; IEA electronic annotation; IPI physical interaction

Genes annotated directly (3):
- IMP4 (IMP U3 small nucleolar ribonucleoprotein 4): part of, IDA PMID:12655004; IPI PMID:12655004; IBA; IEA
- MPHOSPH10 (M-phase phosphoprotein 10): part of, IPI PMID:12655004; IEA; IBA
- IMP3 (IMP U3 small nucleolar ribonucleoprotein 3): part of, IDA PMID:12655004; IPI PMID:12655004; IBA
